# PD084714

Organism: Homo sapiens
Source: Probes & Drugs

Targets (14):
- RB1 (RB transcriptional corepressor 1): cellular pActivity 6.21
- STAT3 (signal transducer and activator of transcription 3): biochemical pActivity 5.77
- CCND1 (cyclin D1): biochemical pActivity 7.22
- LYN (LYN proto-oncogene, Src family tyrosine kinase): biochemical pActivity 5.07
- MTOR (mechanistic target of rapamycin kinase): biochemical pActivity 4.75
- CDK1 (cyclin dependent kinase 1): biochemical pActivity 4.61
- PDK1 (pyruvate dehydrogenase kinase 1): biochemical pActivity 4.77
- AKT1 (AKT serine/threonine kinase 1): biochemical pActivity 4.99
- KDR (kinase insert domain receptor): biochemical pActivity 5.0
- PRKCQ (protein kinase C theta): biochemical pActivity 4.59
- CDK4 (cyclin dependent kinase 4): biochemical pActivity 7.22
- CDK2 (cyclin dependent kinase 2): biochemical pActivity 5.33
- MAPKAPK2 (MAPK activated protein kinase 2): biochemical pActivity 4.72
- CCNB1 (cyclin B1): biochemical pActivity 4.61
